Organism: Homo sapiens
Source: ChEA3 tissue library, pancreas
Content: genes co-expressed with the factor in samples of this tissue

Co-expressed genes (300):
GBP1P1, OR7E55P, PPM1N, SLC25A48, UBE2HP1, RP6-159A1.2, PSMC1P3, PPP1R12BP1, RP11-480O10.2, CDY7P, CTD-2299E8.1, RP5-964H19.2, VN1R8P, RPS3AP46, SEC63P2, AK6P2, RP11-159K7.1, GPR85, MTATP8P2, RP11-534I8.1, RP11-329N22.2, GNAQP1, RP11-266E8.2, CTD-2062F14.2, RPL7AP69,
RP5-928E24.4, PRAMEF17, EMX2, MTHFD2P1, RP11-307L3.2, RP11-382J24.2, RP11-638L3.4, GCM1, RPS5P7, HMGN1P14, AC025263.3, RP3-455H14.1, BRD7P1, FARSBP1, RP13-383K5.4, AC004386.4, CELF5, LARP1BP1, ZNF736P11Y, RPGRIP1, KRTAP5-4, RP11-1217F2.22, ZNF66, CTD-3233P19.8, RP11-703I16.3,
MTND4P13, AC008686.1, RP11-43P5.1, RP11-548N1.1, AC091493.1, RPL22P18, DNAJB5P1, RP11-113I24.1, TSPY5P, CYCSP35, RP11-350G24.2, RP11-66N5.2, FGF8, EFR3B, OR7E148P, HTATSF1P1, RP11-420K14.1, RP11-93O17.2, SCUBE1, IMPDH1P6, CTAGE12P, OR8B5P, MYOG, CDC42SE1, SLC35G3,
RP11-472B18.1, RP11-104C4.6, OR7E21P, RPS2P45, RP11-531F16.3, OTUD4P1, RP4-775C13.1, OR2H2, VEZF1P1, ZNF72BP, RPS20P35, SDAD1P2, AC090453.1, MARK2P8, ADRB1, CD3G, LMO3, DASS-23B5.1, IFNL3P1, OR7E35P, RP11-628J14.1, NDUFB4P2, UBTFL9, UBE2NL, CRB1,
RP11-364M6.1, CDKL1, MTND1P14, RP11-309P22.1, RP1-292B18.1, ERHP1, RPL23AP19, TPT1P12, ZNF284, PDGFA, SULT1A1, SYCP3, RP11-342F17.2, RHD, RP11-532L16.1, KLLN, MTND2P40, HNRNPA1P47, LYPD4, PPP1R2B, NIFKP4, KXD1, GRM3, ABC7-42418200C9.1, RP11-883G10.1,
RP11-503N18.5, SDHCP4, MTND5P21, ZNF92P2, CMB9-14B22.1, RP3-341D10.1, WIF1, AC010733.5, AC073264.10, TBR1, CCNDBP1, RPL6P21, FUCA1P1, SHLD2P2, RPS3AP5, NT5C3AP1, TPT1P11, FAM110D, CIBAR1P1, NPM1P14, DLX6, PCNX2, ZNF688, ALG14, CTD-2538A21.1,
RP11-494M8.1, RNASEH2B, PPIL6, TTC39C, UBTFL11, KB-1980E6.2, BCDIN3D, CT55, FAM76A, TUBB4BP7, DCUN1D3, MYADML, NPM1P11, RP11-347H15.2, AC017078.1, RP11-451G4.2, YWHAQP7, RP11-354K4.1, RPL7P36, ZNF723, AC004938.5, SERBP1P1, RP5-994D16.11, EYA1, RP11-21G15.1,
HMGB3P5, AC073055.2, TEX56P, RP11-473P24.2, GDPGP1, USF1, TMEM239, SVIL2P, HNRNPA1P28, WNT3, DDX6P2, GTF2IRD2P1, OPRK1, RP11-792A8.3, RP4-673D20.6, AKAP17BP, PGBD4, CD47, ARIH1, SRGAP2B, CNR2, ERBB4, CCNL2P1, SHCBP1L, FGF18,
MS4A10, SLC13A1, RPS6P21, RHOXF2B, AICDA, MIR9-1HG, ENO4, RAD51AP1P1, RP4-791C19.1, INTS6, EIF2S2P5, RP11-163G10.2, SPMIP2, CSF2RA, PMS2P5, CACNG2, MYO3B, RP11-474L11.5, SDC3, ZNF285, RP11-608O8.2, MARVELD2, RP11-383G6.4, SALL3, BAG4,
RP11-349N19.2, RP11-256K7.1, RPL4P1, YWHAZP3, PSG2, CNDP1, ZNF849P, ZNF733P, HSP90AB3P, OFD1P17, KLHL34, CFAP53, RP1-34L19.1, RP11-466F5.9, AC015688.3, AC013470.6, NAP1L1P2, ST13P3, RPL7AP31, TUBBP2, GSTA9P, ZNF519P3, HNRNPA1P23, SCRG1, RP11-129B9.1,
EEF1GP3, PGK1P2, RPL23AP48, SLC60A2P1, RPL7AP64, RP11-613H2.2, IL5RA, SERAC1, GAN, RP11-112N23.1, ADNP, RP11-462L8.2, STAR, HS3ST3B1, LILRA5, ELAVL3, CSRP3, RP11-359H18.2, BROX, RP11-516A11.1, TNIP3, SPATA6, MS4A2, AC108039.1, NKX3-1,
ZNF680P1, RP11-114M5.1, NDUFAF4P2, RP11-123C21.2, RP11-694O4.1, RP11-179A10.2, FMR1, SENP2, PPIAL4G, BNIP3P8, MTND5P29, RP11-39C10.1, ZNF736P1Y, TPM4P1, RP11-362F19.2, KIAA1210, USP44, IBA57, ATP8A2P2, AC011043.2, AC011841.1, EEF1A1P31, GPATCH2, PRSS3P1, SLC26A4

Transcription factor: MSX1 (msh homeobox 1)
